mitochondrial RNA metabolic process
Mus musculus, Gene Ontology annotations

The chemical reactions and pathways involving RNA transcribed from the mitochondrial genome and occurring in the mitochondrion.

Identifier: GO:0000959
Parent terms: is a RNA metabolic process
Child terms with annotated genes: mitochondrial RNA catabolic process (6); mitochondrial RNA processing (27); mitochondrial transcription (12); transcription initiation at mitochondrial promoter (5); transcription elongation by mitochondrial RNA polymerase (1); termination of mitochondrial transcription (3); tRNA aminoacylation for mitochondrial protein translation (7); mitochondrial mRNA processing (3); mitochondrial tRNA processing (14); mitochondrial RNA modification (14)
Aspect: biological process
Evidence codes: IEA electronic annotation; ISO sequence orthology; ISS sequence or structural similarity

Genes annotated directly (2):
- Myg1 (melanocyte proliferating gene 1): involved in, IEA; ISO
- Fastkd1 (FAST kinase domains 1): involved in, ISS; IEA; ISO

Further genes annotated to more specific terms (50):
- Elac2 (elaC ribonuclease Z 2)
- Trit1 (tRNA isopentenyltransferase 1)
- Sars2 (seryl-aminoacyl-tRNA synthetase 2)
- Slirp (SRA stem-loop interacting RNA binding protein)
- Gtpbp3 (GTP binding protein 3)
- Nsun4 (NOL1/NOP2/Sun domain family, member 4)
- C1qbp (complement component 1, q subcomponent binding protein)
- Mtpap (mitochondrial poly(A) polymerase)
- Angel2 (angel homolog 2)
- Twnk (twinkle mtDNA helicase)
- Prorp (protein only RNase P catalytic subunit)
- Supv3l1 (suppressor of var1, 3-like 1 (S. cerevisiae))
- Fastkd3 (FAST kinase domains 3)
- Trmt10c (tRNA methyltransferase 10C, mitochondrial RNase P subunit)
- Mterf1b (mitochondrial transcription termination factor 1b)
- Tfb1m (transcription factor B1, mitochondrial)
- Tefm (transcription elongation factor, mitochondrial)
- Ptcd1 (pentatricopeptide repeat domain 1)
- Lrpprc (leucine-rich PPR-motif containing)
- Wars2 (tryptophanyl tRNA synthetase 2 (mitochondrial))
- Tbrg4 (transforming growth factor beta regulated gene 4)
- Tfam (transcription factor A, mitochondrial)
- Mrpl12 (mitochondrial ribosomal protein L12)
- Trmt5 (TRM5 tRNA methyltransferase 5)
- Mettl8 (methyltransferase 8, methylcytidine)
- Polrmt (polymerase (RNA) mitochondrial (DNA directed))
- Mterf1a (mitochondrial transcription termination factor 1a)
- Fastkd5 (FAST kinase domains 5)
- Yars2 (tyrosyl-tRNA synthetase 2 (mitochondrial))
- Slc25a33 (solute carrier family 25, member 33)
- Rexo2 (RNA exonuclease 2)
- Tfb2m (transcription factor B2, mitochondrial)
- Mto1 (mitochondrial tRNA translation optimization 1)
- Fastk (Fas-activated serine/threonine kinase)
- Cdk5rap1 (CDK5 regulatory subunit associated protein 1)
- Fastkd2 (FAST kinase domains 2)
- Trub2 (TruB pseudouridine (psi) synthase family member 2)
- Trnt1 (tRNA nucleotidyl transferase, CCA-adding, 1)
- Hsd17b10 (hydroxysteroid (17-beta) dehydrogenase 10)
- Rpusd4 (RNA pseudouridylate synthase domain containing 4)
- Foxo3 (forkhead box O3)
- Trmu (tRNA 5-methylaminomethyl-2-thiouridylate methyltransferase)
- Gars1 (glycyl-tRNA synthetase 1)
- Pnpt1 (polyribonucleotide nucleotidyltransferase 1)
- Angel1 (angel homolog 1)
- Dars2 (aspartyl-tRNA synthetase 2 (mitochondrial))
- Mterf2 (mitochondrial transcription termination factor 2)
- Ears2 (glutamyl-tRNA synthetase 2, mitochondrial)
- Pde12 (phosphodiesterase 12)
- Aars2 (alanyl-tRNA synthetase 2, mitochondrial)
